Organism: Homo sapiens
Source: Enrichr library Rummagene signatures
Set type: gene sets mined from supplementary tables of open-access papers
Resource: https://rummagene.com/

Labelled up (89):
ABI3BP, AKNA, ALDH1L2, ANK2, ANKRD1, AREG, ARHGEF2, ARHGEF28, ARRDC4, ASNS, BEST1, CALB2, CARS1, CBS, CEBPG, CEP120, CFAP263, DDIT3, DDX10, EIF4EBP1, FBXL13, FOSL1, FUT1, GADD45A, GARS1,
GDPD1, GFPT1, GPR65, GTPBP2, HIC1, HOXB9, IFRD1, IGF2BP2, IL12A, INHBE, JMY, KCNG1, KIF21B, LMOD3, LRRC63, LURAP1L, MARS1, MKNK2, MORN4, NIBAN1, OGT, OSBPL6, PABPC1L, PCK2, PHGDH,
PPM1M, PPP1R15A, PROSER1, PRR16, PSAT1, PTHLH, PXK, RAB39B, RBCK1, RGS16, RGS7, RNF125, RPS6KA2, SARS1, SERF1A, SERF1B, SERPINE1, SESN2, SHISA3, SLC1A4, SLC25A27, SLC43A1, SLC6A9, SLC9A1, SNCG,
SRGAP1, SYBU, SYNE1, TCEA1, TLCD5, TRIM25, TSEN15, TUBE1, UBE2L6, ULBP1, ULBP2, ULBP3, UNC5B, WARS1

Gene set: PMC6517443-41598 2019 43758 MOESM4 ESM.xls-Up-regulated-Up-regulated Protein-Coding Genes On Knockdown Of HKlincR1
Study: PMC6517443
